GO term: CENP-A containing chromatin
Species: Dictyostelium discoideum
Database: Gene Ontology annotations
Description: The specialized chromatin located in the centromeric core region or the entire centromeric region in organisms with point centromeres, which is enriched for CENP-A-containing nucleosomes. This chromatin forms a 3-dimensional structure which provides a platform for kinetochore assembly and microtubule attachment.
Identifier: GO:0061638
Synonyms: centromeric core region chromatin; chromatin containing CENP-A
Parent terms: is a chromatin; part of chromosome, centromeric core domain
Aspect: cellular component
Evidence codes: IBA biological aspect of ancestor

Genes annotated directly (2):
- DDB_G0278431 (hypothetical protein): is active in, IBA
- DDB_G0295735 (transmembrane protein): is active in, IBA
